# Neddylation R-HSA-8951664

Organism: Homo sapiens
Source: Enrichr library Reactome 2022
Set type: genes taking part in a curated pathway
Resource: https://reactome.org/download-data

Genes (237):
COPS4, ASB6, NFE2L2, COMMD10, FBXL4, FBXW4, NEURL2, PSMA1, PSMC5, ASB18, PSMD14, BTBD1, NAE1, COPS2, RPS27A, DDB2, ELOC, PSMD5, UBD, FBXO11, KLHL3, PSMD3, KLHL21, FBXO32, COMMD6,
FBXO15, SEM1, PSME3, TULP4, COMMD8, PSMB6, ASB2, UBE2F, FBXW2, NPLOC4, ASB7, CCNF, BIRC5, ASB5, UBB, FBXO6, DCUN1D5, PSMD7, ASB1, DCAF6, DCAF11, UBE2D3, PSMD8, FBXO9, COMMD2,
ASB4, DCAF10, WDTC1, DCAF13, PSMD6, DCUN1D4, FBXL18, SPSB2, COPS6, PSMB7, CUL9, SOCS5, DCAF5, ASB9, BTRC, ASB15, PSMB9, HIF1A, UBA3, ASB10, PSMA4, PSMC3, ANKRD9, COPS8, FBXL20,
PSMA2, RNF7, FBXL8, PSMB2, KBTBD6, COPS5, SKP2, DCAF17, ASB13, RBBP7, FBXL22, COMMD5, DTL, KLHL5, SOCS2, SOCS3, PSMD4, KLHL25, UCHL3, PSMD13, ERCC8, WSB2, CUL4A, UBE2D2, PSMD10,
FBXL5, SQSTM1, DCUN1D2, PSMB11, COMMD3, PSMC1, PSMF1, KBTBD8, MUL1, UBE2D1, FBXL13, HIF3A, FBXO30, ASB14, ASB11, FBXL12, SENP8, CUL5, FBXW7, PSMB3, FBXO41, COPS3, KLHL9, ASB8, FBXW11,
FBXO17, PSMB4, CUL3, PSMB10, SPSB1, KCTD6, PSME2, COMMD7, FBXL7, COMMD9, KLHL22, FEM1B, PSMB8, PSMC2, SOCS6, FBXO22, COMMD4, CUL1, FBXO27, PSMD9, FBXO7, PSMA3, ELOB, KLHL11, FBXW10,
WSB1, UBA52, PSMA8, NEDD8, ASB16, COMMD1, KLHL13, WDR5, NUB1, UBC, CUL4B, EPAS1, PUM2, KLHL42, FBXL15, PSMA6, PSMD2, FBXL3, CUL2, GAN, VHL, UFD1, KLHL41, FBXO2, FBXW12,
CUL7, DCAF8, UBE2M, GPR75-ASB3, LMO7, FBXO44, VCP, FBXW5, PSMC6, FBXL14, PSMB5, KLHL20, LRRC41, BTBD6, FBXW9, SPSB4, PSMD11, FBXL16, DCAF4, PSME4, KCTD7, FBXO40, ASB17, DCAF7, FBXO4,
FBXO31, RBX1, KBTBD7, COPS7A, PSMB1, PSMA5, PSMA7, ZBTB16, FBXO10, KLHL2, UBXN7, RBBP5, KBTBD13, CISH, GPS1, SPSB3, FBXL19, CARD16, DCAF16, DDB1, FBXW8, PSMC4, DCUN1D1, LRR1, OBSL1,
KEAP1, SKP1, CCDC22, FBXO21, CCDC8, PSME1, CAND1, FEM1C, PSMD12, DCUN1D3, DDA1, ASB12
